Organism: Mus musculus
Source: Gene Ontology annotations
Aspect: biological process
Evidence codes: IBA biological aspect of ancestor; IDA direct assay; IEA electronic annotation; IMP mutant phenotype; ISO sequence orthology; ISS sequence or structural similarity

Genes annotated directly (12):
- Icam1 (intercellular adhesion molecule 1): involved in, ISO
- Bdkrb2 (bradykinin receptor, beta 2): involved in, ISO
- Orm1 (orosomucoid 1): involved in, IBA
- Cd6 (CD6 antigen): involved in, ISS; IEA; ISO
- Nlrp6 (NLR family, pyrin domain containing 6): acts upstream of or within, IMP (occurs in macrophage; occurs in lung) PMID:30248149
- Il31ra (interleukin 31 receptor A): acts upstream of or within, IMP (occurs in intestine) PMID:19414760
- Serpinb9 (serine (or cysteine) peptidase inhibitor, clade B, member 9): acts upstream of or within, IMP PMID:17878334
- Cxcr2 (C-X-C motif chemokine receptor 2): involved in, ISO
- Orm2 (orosomucoid 2): involved in, IBA
- Orm3 (orosomucoid 3): involved in, IBA
- Npff (neuropeptide FF-amide peptide precursor): involved in, IBA; IEA
- Elane (elastase, neutrophil expressed): acts upstream of or within, IDA PMID:17878334 | involved in, IBA

Further genes annotated to more specific terms (11):
Ephb6 Ext1 Fcer1a Fcgr1 Fcgr2b Fcgr3 Fcgr4 Gata3 Ighe Ighg1 Ighg2a

GO term: acute inflammatory response to antigenic stimulus
An acute inflammatory response to an antigenic stimulus. An acute inflammatory response occurs within a matter of minutes or hours, and either resolves within a few days or becomes a chronic inflammatory response.
Identifier: GO:0002438
Parent terms: is a inflammatory response to antigenic stimulus; is a acute inflammatory response
Child terms with annotated genes: hypersensitivity (11)
